Organism: Homo sapiens
Source: CellMarker 2.0
Tissue: Pancreas
Condition: normal

Marker genes (16):
- ACE2 (angiotensin converting enzyme 2): experiment (PMID 34241597)
- ANXA4 (annexin A4): experiment (PMID 33212097)
- BICC1 (BicC family RNA binding protein 1): experiment (PMID 33212097)
- BMP: experiment (PMID 32354994)
- BMPR1A (bone morphogenetic protein receptor type 1A): experiment (PMID 32354994)
- CFTR (CF transmembrane conductance regulator): experiment (PMID 33212097)
- HNF1B (HNF1 homeobox B): experiment (PMID 34239116)
- KRT19 (keratin 19): experiment (PMID 33741532)
- KRT7 (keratin 7): experiment (PMID 31226206)
- KRT8 (keratin 8): experiment (PMID 34239116)
- MUC6 (mucin 6, oligomeric mucus/gel-forming (gene/pseudogene)): experiment (PMID 33212097)
- PDX1 (pancreatic and duodenal homeobox 1): experiment (PMID 32354994, 34239116)
- PROM1 (prominin 1): single-cell sequencing (PMID 28965763)
- SCTR (secretin receptor): experiment (PMID 33212097)
- SLC4A4 (solute carrier family 4 member 4): experiment (PMID 33212097)
- SOX9 (SRY-box transcription factor 9): experiment (PMID 32354994, 34239116); review (PMID 33402224)

Cell type: Ductal cell, Pancreas
Cell Ontology: CL:0002079
Papers: Single-Cell Analysis of Human Pancreas Reveals Transcriptional Signatures of Aging and Somatic Mutation Patterns. Cell 2017 (PMID 28965763) | CHETAH: a selective, hierarchical cell type identification method for single-cell RNA sequencing. Nucleic acids research 2019 (PMID 31226206) | Single-cell resolution analysis of the human pancreatic ductal progenitor cell niche. Proceedings of the National Academy of Sciences of the United States of America 2020 (PMID 32354994) | Flexible experimental designs for valid single-cell RNA-sequencing experiments allowing batch effects correction. Nature communications 2020 (PMID 32612268) | Single-Nucleus and In Situ RNA-Sequencing Reveal Cell Topographies in the Human Pancreas. Gastroenterology 2020 (PMID 33212097) | Recent progress in pancreatic islet cell therapy. Inflammation and regeneration 2021 (PMID 33402224) | TCF7 is not essential for glucose homeostasis in mice. Molecular metabolism 2021 (PMID 33741532) | Single-cell-resolved differentiation of human induced pluripotent stem cells into pancreatic duct-like organoids on a microwell chip. Nature biomedical engineering 2021 (PMID 34239116)
